Organism: Rattus norvegicus
Source: miEAA, GO Annotations indirect mature

microRNAs (1):
rno-miR-200a-3p

microRNA set: positive regulation of activation-induced cell death of T cells (GO:0070237)
